Transcription factor: ZNF507 (zinc finger protein 507)
Species: Homo sapiens
Database: ChEA3 tissue library, heart
Content: genes co-expressed with the factor in samples of this tissue

Co-expressed genes (300):
NIPBL, ICE1, UBN2, AHCTF1, EPC2, ANKRD17, ICE2, NR2C2, LATS1, BDP1, SETD2, TMED8, TNKS, PDZD8, PDS5B, RANBP2, EMSY, BTBD7, MSL2, TPP2, INTS2, CCNT2, HECTD1, GPALPP1, ARFGEF1,
SLK, MTPAP, MRTFB, ARMC8, RAPGEF6, WAPL, CEP350, RBM26, ZNF518B, SETX, AKAP11, ATF7IP, ELF2, VEZT, DICER1, SPG11, RNF168, ZNF318, PIK3R4, TNRC6A, CHD2, USP8, DYRK1A, MAP3K2, KMT5B,
JMJD1C, SCAF8, GIGYF2, KBTBD2, OTULIN, KANSL1, ANGEL2, GCFC2, ZNF33A, WDR35, NCOA2, MKLN1, OTUD4, TUT4, AGO3, MLH3, ABI2, ZNF451, BMPR1A, APC, MARCHF6, RBM27, NCBP1, ZNF480, ZNF606,
ZKSCAN3, ZNF426, SMC5, UBE4A, SENP5, RUFY3, PCM1, SEC24B, FOXJ3, ZNF776, CDKAL1, BRD10, FAM135A, ZNF623, NUP153, CAPN7, TCEANC2, CENPC, ZNF587, CHD6, RAPGEF2, PIK3C3, SLX4IP, ZNF445, ZFR,
TRMT10B, ZFYVE16, DDX6, ERC1, VPS54, LIN54, HOOK3, SON, DMTF1, SCYL3, MTMR9, ERCC6L2, MPDZ, SLC60A2, TNRC6B, CEP95, NUFIP2, CRNKL1, ZBTB34, RBSN, ATAD2B, SRFBP1, TJP1, UBR5, STAG1,
BRAF, GUF1, UBXN7, STK3, PRP4K, ZNF644, RBAK, RTTN, PPP4R3A, GPATCH2, IREB2, MYSM1, MAPK8, KRIT1, MDM4, ZCCHC4, ZNF562, PRR14L, BOD1L1, VEZF1, CAMSAP2, QSER1, KMT2E, RBM33, KIAA1143,
WDFY3, USP25, ZNF207, KLHL15, ARID4B, SCAF11, CDK5RAP2, TNRC6C, MAGI3, KIF1B, LRCH1, BAZ1B, ASH1L, CEP43, TPR, THUMPD1, PWWP2A, SRBD1, U2SURP, FBXO34, MAP3K4, PHC3, RSF1, LRP6, SUDS3,
GEN1, ASXL2, C8orf44, PRDM10, GK5, FNBP1L, ARID2, OTUD3, MBD5, USF3, CACUL1, MLLT10, ZFX, VCPIP1, ZSCAN30, YIPF6, ATF2, AGFG1, PAN3, DENND4C, ETV3, UTP20, DENND11, ZDHHC15, SENP7,
SYNRG, ARFGEF2, AASDH, LMBR1, YTHDC2, NBN, SOS1, MAN1A2, PIK3CA, ATL2, RP11-213G2.3, DDHD1, MPHOSPH9, ZFP62, AEBP2, GDAP2, BICRAL, AFF1, RBM28, PJA2, BLTP3B, ITCH, PHF20, MRPL42, NKTR,
FNIP1, MED17, KCTD3, RRP15, VIRMA, RNF38, PHACTR4, ZBTB33, SMAD5, GEMIN5, ADGRL2, ZNF236, PALS1, RPRD2, LCLAT1, SMAD2, ALS2, NPHP3, NUP98, UTRN, ZNF430, CNOT4, ZMYM5, CNOT6L, ZDBF2,
TTC17, USP7, DZIP3, MED1, TMEM33, EBLN2, EXOC8, THAP12, APPL1, RSBN1, LPP, SF3B1, USP38, MEIOC, SPIN1, STYX, LARP1B, LIFR, MYO9A, ZBTB6, ZC3H12C, CSPP1, ZNF431, KLF12, ZFYVE9,
ZNF510, REST, CKAP5, ZNF407, TRPM7, SELENOI, RUFY2, NOL9, DCAF10, TOPBP1, GPBP1, NSD3, ATRX, XIAP, PURB, CDK13, IFT88, ZNF17, WDR48, NUP58, TASOR, PGBD2, MIA3, ZNF35, NEK1
